Phenotype: locomotion
Species: Danio rerio
Database: ZFIN single-gene phenotypes, by affected structure or process
Description: Self-propelled movement of a cell or organism from one location to another.
Identifier: GO:0040011
Parent terms: is a biological_process
Child terms with annotated genes: locomotion involved in locomotory behavior (47); directional locomotion (2); swimming (188); taxis (28); multicellular organismal locomotion (2)
Aspect: biological process

Genes whose perturbation gives this phenotype (79):
- tpp1 (tripeptidyl peptidase I): (increased occurrence) tpp1<sa11/sa11> ZDB-PUB-130423-4; (decreased occurrence) tpp1<sa11/sa11> ZDB-PUB-130423-4
- pleca (plectin a): (disrupted) WT + MO1-pleca ZDB-PUB-150414-8
- ap1m2 (adaptor related protein complex 1 subunit mu 2): (disrupted) WT + MO2-ap1m2 ZDB-PUB-100726-21; (disrupted) WT + MO1-ap1m2 ZDB-PUB-100726-21
- bag3 (BAG cochaperone 3): (disrupted) WT + MO2-bag3 ZDB-PUB-150414-8
- way: (behavioral quality of a process) way<ta85c/ta85c> ZDB-PUB-970210-34; (behavioral quality of a process) way<ta51x/ta51x> ZDB-PUB-970210-34
- smyd1b (SET and MYND domain containing 1b): (decreased occurrence) smyd1b<tm123a/tm123a> ZDB-PUB-151107-1
- naca (nascent polypeptide associated complex subunit alpha): (decreased occurrence) WT + MO1-naca ZDB-PUB-090217-35
- chrna1 (cholinergic receptor nicotinic alpha 1 subunit): (disrupted) chrna1<dtbn12/dtbn12> ZDB-PUB-120608-4; (disrupted) chrna1<dtbn12/+> ZDB-PUB-120608-4
- shank3b (SH3 and multiple ankyrin repeat domains 3b): (decreased occurrence) shank3b<fdu201/fdu201> (TU) ZDB-PUB-180406-5; (decreased occurrence) shank3b<fdu201/+> (TU) ZDB-PUB-180406-5
- ryr1b (ryanodine receptor 1b (skeletal)): (disrupted) ryr1b<mi340/mi340> ZDB-PUB-200403-208
- scn1lab (sodium channel, voltage-gated, type I like, alpha b): (increased occurrence) scn1lab<s552/s552> ZDB-PUB-160130-8; (increased occurrence) AB + MO2-scn1lab ZDB-PUB-150513-4
- exp: (behavioral quality of a process) exp<tu12/tu12> ZDB-PUB-970210-34
- ndrg4 (NDRG family member 4): (decreased process quality) WT + MO2-ndrg4 ZDB-PUB-161203-13; (decreased process quality) WT + CRISPR1-ndrg4 ZDB-PUB-161203-13
- mymk (myomaker, myoblast fusion factor): (decreased occurrence) WT + MO1-mymk ZDB-PUB-140801-12; (decreased occurrence) WT + MO2-mymk ZDB-PUB-140801-12
- dnajb6a (DnaJ heat shock protein family (Hsp40) member B6a): (disrupted) WT + MO1-dnajb6a ZDB-PUB-150414-8
- smarca4a (SWI/SNF related BAF chromatin remodeling complex subunit ATPase 4a): (decreased occurrence) smarca4a<a8/a8> (AB) ZDB-PUB-000505-15; (decreased occurrence) smarca4a<a50/a50> (AB) ZDB-PUB-000505-15
- grxcr1a (glutaredoxin and cysteine rich domain containing 1 a): (decreased occurrence) grxcr1a<b1259/b1259> ZDB-PUB-181101-9
- slc12a2 (solute carrier family 12 member 2): (behavioral quality of a process) slc12a2<tg414b/tg414b> ZDB-PUB-970210-34; (behavioral quality of a process) slc12a2<to27d/to27d> ZDB-PUB-970210-34
- desmb (desmin b): (disrupted) WT + MO3-desmb ZDB-PUB-150414-8
- chata (choline O-acetyltransferase a): (behavioral quality of a process) chata<tf247/tf247> ZDB-PUB-970210-34
- ache (acetylcholinesterase (Yt blood group)): (behavioral quality of a process) ache<tm205/tm205> ZDB-PUB-970210-34; (behavioral quality of a process) ache<tm206/tm206> ZDB-PUB-970210-34; (behavioral quality of a process) ache<tf222a/tf222a> ZDB-PUB-970210-34
- pink1 (PTEN induced kinase 1): (disrupted) WT + MO4-pink1 ZDB-PUB-100211-26; (disrupted) WT + MO1-pink1 ZDB-PUB-100211-26
- dok7b (docking protein 7b): (decreased occurrence) WT + MO2-dok7b ZDB-PUB-100223-5
- rcor1 (REST corepressor 1): (decreased process quality) rcor1<sbu54/sbu54> ZDB-PUB-190714-6
- dbt (dihydrolipoamide branched chain transacylase E2): (behavioral quality of a process) dbt<ti274/ti274> ZDB-PUB-970210-34; (behavioral quality of a process) WT + MO1-dbt ZDB-PUB-111115-1; (behavioral quality of a process) dbt<ti274/ti274> ZDB-PUB-111115-1
- exosc3 (exosome component 3): (decreased process quality) WT + MO1-exosc3 ZDB-PUB-120503-11; (decreased process quality) WT + MO2-exosc3 ZDB-PUB-120503-11
- kei: (behavioral quality of a process) kei<ts242a/ts242a> ZDB-PUB-970210-34; (behavioral quality of a process) kei<tc242a/tc242a> ZDB-PUB-970210-34; (behavioral quality of a process) kei<tj229f/tj229f> ZDB-PUB-970210-34; 2 more
- fhl1b (four and a half LIM domains 1b): (disrupted) WT + MO1-fhl1b ZDB-PUB-150414-8
- pkd2l1 (polycystic kidney disease 2-like 1): (decreased process quality) pkd2l1<icm02/icm02> ZDB-PUB-160805-7; (process quality) pkd2l1<icm02/icm02> ZDB-PUB-160805-7
- isl1a (ISL LIM homeobox 1a): (arrested) isl1a<rw436/rw436> ZDB-PUB-101201-20
- neb (nebulin): (decreased process quality) neb<sa906/sa906> ZDB-PUB-180601-1; (process quality) neb<sa906/sa906> ZDB-PUB-180601-1
- bhlhe41 (basic helix-loop-helix family, member e41): (process quality) AB + MO1-bhlhe41 ZDB-PUB-170223-7
- tfpi2 (tissue factor pathway inhibitor 2): (decreased occurrence) WT + MO2-tfpi2 ZDB-PUB-141217-21; (decreased occurrence) WT + MO1-tfpi2 ZDB-PUB-141217-21
- dnajb6b (DnaJ heat shock protein family (Hsp40) member B6b): (disrupted) WT + MO1-dnajb6b ZDB-PUB-150414-8
- spok: (behavioral quality of a process) spok<tc311/tc311> ZDB-PUB-970210-34
- kcna2a: (process quality) AB + MO1-kcna2a ZDB-PUB-170223-7
- hnrnpdl (heterogeneous nuclear ribonucleoprotein D like): (process quality) WT + MO1-hnrnpdl ZDB-PUB-140513-312
- her: (behavioral quality of a process) her<ts299c/ts299c> ZDB-PUB-970210-34
- hexb (hexosaminidase subunit beta): (decreased occurrence) hexb<re04/re04> ZDB-PUB-190530-9
- flnca (filamin C, gamma a (actin binding protein 280)): (disrupted) WT + MO2-flnca ZDB-PUB-150414-8
- vcp (valosin containing protein): (disrupted) WT + MO3-vcp ZDB-PUB-150414-8
- plecb (plectin b): (disrupted) WT + MO1-plecb ZDB-PUB-150414-8
- adgrl3.1 (adhesion G protein-coupled receptor L3.1): (increased speed) AB/EKW + MO1-adgrl3.1 ZDB-PUB-120418-4; (increased occurrence) AB/EKW + MO1-adgrl3.1 ZDB-PUB-120418-4; (decreased occurrence) WT + MO1-adgrl3.1 ZDB-PUB-180303-3
- ap4s1 (adaptor related protein complex 4 subunit sigma 1): (disrupted) AB + MO2-ap4s1 ZDB-PUB-200403-194
- bdnf (brain derived neurotrophic factor): (decreased process quality) WT + MO1-bdnf ZDB-PUB-130118-7
- cryabb (crystallin, alpha B, b): (disrupted) WT + MO1-cryabb ZDB-PUB-150414-8
- atp2a1 (ATPase sarcoplasmic/endoplasmic reticulum Ca2+ transporting 1): (behavioral quality of a process) atp2a1<tm286/tm286> ZDB-PUB-970210-34; (behavioral quality of a process) atp2a1<tp72x/tp72x> ZDB-PUB-970210-34; (behavioral quality of a process) atp2a1<tc249a/tc249a> ZDB-PUB-970210-34; 5 more
- fhl1a (four and a half LIM domains 1a): (disrupted) WT + MO3-fhl1a ZDB-PUB-150414-8
- prdx3 (peroxiredoxin 3): (decreased occurrence) AB + CRISPR5-prdx3 ZDB-PUB-240606-5
- selenon (selenoprotein N): (decreased process quality) selenon<cl504/cl504> (AB) ZDB-PUB-250317-3; (decreased process quality) selenon<cl503/cl503> (AB) ZDB-PUB-250317-3; (decreased process quality) selenon<cl502/cl502> (AB) ZDB-PUB-250317-3
- wup: (behavioral quality of a process) wup<tj241b/tj241b> ZDB-PUB-970210-34
- susd4 (sushi domain containing 4): (process quality) TU + MO1-susd4 ZDB-PUB-100330-41
- prnprs3 (prion protein, related sequence 3): (decreased occurrence) prnprs3<ua5001/ua5001> (AB) ZDB-PUB-180616-4
- lgi1a (leucine rich glioma inactivated 1a): (disrupted) TU + MO2-lgi1a ZDB-PUB-100910-37
- slc6a9 (solute carrier family 6 member 9): (decreased frequency) slc6a9<te301/te301> ZDB-PUB-210207-3
- slc16a2 (solute carrier family 16 member 2): (decreased process quality) WT + MO3-slc16a2 ZDB-PUB-140513-223; (process quality) slc16a2<biu4/biu4> ZDB-PUB-140926-1
- desma (desmin a): (disrupted) WT + MO2-desma ZDB-PUB-150414-8
- ttn.2 (titin, tandem duplicate 2): (decreased occurrence) ttn.2<sfc12/sfc12> (EKW) ZDB-PUB-151019-11; (decreased occurrence) ttn.2<sfc11/sfc11> (EKW) ZDB-PUB-151019-11; (decreased occurrence) ttn.2<sfc13/sfc13> (EKW) ZDB-PUB-151019-11
- pomk (protein O-mannose kinase): (disrupted) AB + MO1-pomk ZDB-PUB-140614-5
- cnr1 (cannabinoid receptor 1): (decreased process quality) WT + MO5-cnr1 ZDB-PUB-130118-7
- glrbb (glycine receptor, beta b): (behavioral quality of a process) glrbb<tw38f/tw38f> ZDB-PUB-970210-34; (behavioral quality of a process) glrbb<tf242/tf242> ZDB-PUB-970210-34; (behavioral quality of a process) glrbb<ta86d/ta86d> ZDB-PUB-970210-34; 5 more
- unm_ta222b: (behavioral quality of a process) unm_ta222b<ta222b/ta222b> ZDB-PUB-970210-34
- wfikkn1 (WAP, follistatin/kazal, immunoglobulin, kunitz and netrin domain containing 1): (decreased occurrence) wfikkn1<osu2/osu2> ZDB-PUB-220405-24
- otop1 (otopetrin 1): (behavioral quality of a process) otop1<tm317d/tm317d> ZDB-PUB-970210-34
- gne (glucosamine (UDP-N-acetyl)-2-epimerase/N-acetylmannosamine kinase): (decreased process quality) WT + MO2-gne ZDB-PUB-140410-12
- syn3 (synapsin III): (increased process quality) AB + MO1-syn3 ZDB-PUB-221212-1
- cryaba (crystallin, alpha B, a): (disrupted) WT + MO1-cryaba ZDB-PUB-150414-8
- panx1b (pannexin 1b): (increased occurrence) panx1b<yku2/yku2> ZDB-PUB-220520-2
- lrrk2 (leucine-rich repeat kinase 2): (decreased occurrence) WT + MO1-lrrk2 + MO2-lrrk2 ZDB-PUB-100504-5
- ldb3a (LIM domain binding 3a): (disrupted) WT + MO1-ldb3a ZDB-PUB-150414-8
- plod3 (procollagen-lysine, 2-oxoglutarate 5-dioxygenase 3): (behavioral quality of a process) plod3<tz290/tz290> ZDB-PUB-970210-34; (behavioral quality of a process) plod3<tv205a/tv205a> ZDB-PUB-970210-34; (behavioral quality of a process) plod3<ts286/ts286> ZDB-PUB-970210-34
- flncb (filamin C, gamma b (actin binding protein 280)): (disrupted) WT + MO4-flncb ZDB-PUB-150414-8
- myot (myotilin): (disrupted) WT + MO1-myot ZDB-PUB-150414-8
- gle1 (GLE1 RNA export mediator): (decreased occurrence) gle1<hi4161aTg/hi4161aTg> (TL) ZDB-PUB-160228-2
- dio2 (iodothyronine deiodinase 2): (process quality) dio2<lv1/lv1> ZDB-PUB-160902-11
- tmie (transmembrane inner ear): (irregular rhythm) WT + MO1-tmie + MO2-tmie ZDB-PUB-080324-3
- ankle2 (ankyrin repeat and LEM domain containing 2): (decreased process quality) ankle2<oi5/oi5> (AB) ZDB-PUB-220809-14
- agrp (agouti related neuropeptide): (decreased process quality) WT + MO4-agrp ZDB-PUB-130118-7; (decreased process quality) WT + MO5-agrp ZDB-PUB-130118-7
- ca8 (carbonic anhydrase 8 (inactive)): (decreased process quality) AB/TU + CRISPR5-ca8 + CRISPR6-ca8 + CRISPR7-ca8 + CRISPR8-ca8 ZDB-PUB-240407-3

Further genes annotated to more specific terms (248):
aanat2, abcc6a, abcc9, actc1b, adora1b, adora2aa, aff3, akt3a, akt3b, aldh7a1, ambra1a, ambra1b, anp32e, arhgap1, arl13b, arxa, astn1, atcaya, atg5, atl1, atp13a2, atxn7, b3galt6, badb, bbs4,
bcl11ba, bcl11bb, borcs7, borcs8, brsk2b, ca10a, ca10b, cacna1aa, cacna1ab, cacna1c, cacna1ia, cacnb2a, cacnb2b, cavin1b, cavin4b, ccdc78, cdc6, cdipt, cdnf, chchd10, chd2, chrm4a, chrm4b, chst12a, chst12b.1,
clcn3, clint1a, cnnm2a, cnnm2b, cntn2, csf1ra, csmd1a, csmd3a, cthrc1a, ctr9, cyp17a2, cyp20a1, dag1, dbh, dcdc2b, dctn1a, ddc, depdc5, dhrs12la, dldh, dmd, dmrt3a, dre-mir-137-1, duox, dzank1,
egr1, eif2b2, eif2b5, elavl4, elfn1a, elfn1b, ep300a, ep300b, epm2a, exosc8, ezh2, fbxo32, fbxo7, fes, fgf23, fignl1, fmr1, foxg1a, foxg1b, fpgt, gabra1, gabrg2, gba1, gdpd5a, gigyf2,
gldc, glrx2, glt8d1, gmppb, gpm6aa, gpm6ab, gramd1ba, gramd1bb, gria1a, gria1b, grin2aa, grin2ab, grm3, grm8a, gtf3c3, hcfc1a, hcn1, hrh3, ift88, il1b, insm1a, ireb2, itga7, itgb1b, kcnh4a,
kcnh6a, kirrel2, kl, kmt2e, lama2, lamp2, lipf, lnc.cnib1, lpin1a, lrrn3a, lrrn3b, lta4h, man2a2, map3k20b, mbnl2, mbnl3, mfge8a, mfn2, mkxa, mmp16a, mmp16b, mrps18b, msi1b, mtm1, mybpc1,
myh7l, neflb, nfixa, npy, nr1d1, nr3c1, nr4a2a, nr4a2b, nsmaf, ntm, nts, opn1sw2, opn4a, otpa, p2rx7, parlb, pde6c, pdhb, pks1, plcl1, pnpla2, polg2, psen1, ptprfa, ptprfb,
pycr1a, rb1, rfc2, rgs6, ric1, rnf213a, rragca, sacs, satb1a, satb1b, satb2, sbno1, scxa, sfpq, shank2b, shisa9a, shisa9b, slc1a2b, slc25a46, slc39a8, slc7a14a, slc7a5, slco1c1, slm, smn1,
smyhc1, snap91a, snapc1b, sox6, spegb, spi, spint1a, sst1.1, stac3, stim2a, stim2b, syngap1a, syngap1b, tatdn1, tle3a, tle3b, tmod4, tmtc1, trappc11, trmu, tsc2, unm_tc226c, unm_tc244d, unm_tc246c, unm_tc319,
unm_tf41b, unm_tf47, unm_tg280d, unm_th242f, unm_tk219c, unm_tl226b, unm_tm110a, unm_tp94g, unm_tq221b, unm_ts299a, unm_tt215, unm_tu227, unm_tw222, unm_ty204, unm_tz272, unm_tz309, usp38, vrk2, wir, wrn, zgc:100846, znf271, znf536
